Disease: Acute pharyngitis
Species: Homo sapiens
Database: DisGeNET, all sources
UMLS: C0001344
Class: Disease or Syndrome

Score below 0.1, mostly text-mined (9):
- GAST (gastrin)
- GALNS (galactosamine (N-acetyl)-6-sulfatase)
- IL1B (interleukin 1 beta)
- IL18 (interleukin 18)
- MT-CO2 (mitochondrially encoded cytochrome c oxidase II)
- PTGS2 (prostaglandin-endoperoxide synthase 2)
- TLR4 (toll like receptor 4)
- PAGR1 (PAXIP1 associated glutamate rich protein 1)
- MTCO2P12 (MT-CO2 pseudogene 12)
